Organism: Homo sapiens
Source: ChEA3 tissue library, lymphatic
Content: genes co-expressed with the factor in samples of this tissue

Co-expressed genes (300):
ZNF579, MAP2K2, TSR3, PTGES2, ZNF768, C8orf82, ENDOG, CDC34, PTDSS2, DOHH, ASPSCR1, ENTR1, UBALD1, NCLN, CPTP, VPS4A, TAF6L, FAM174C, CENPB, VARS1, MRPL41, SCAF1, NAGLU, CCDC9B, HGH1,
IRAK1, SLC27A4, FIZ1, RFNG, SCAMP4, ZNF837, ZFTRAF1, SDF4, TPGS1, DUS1L, POLRMT, PRKCSH, ZNF598, DRD4, QTRT1, CLUH, PPP1R14B, CTB-50L17.10, LRRC73, HRAS, TYMP, ANTKMT, ECI1, RAB11B, BOP1,
SLC17A9, TRAP1, C1QTNF12, FAM167B, FBXL6, TPRN, MPND, TOLLIP, MBD3, BRI3, FAM50A, WDR13, SLC66A2, RAB5IF, PRKACA, MGAT4B, CYBA, STK11, MYPOP, CDC42EP1, TMEM203, SLX9, SELENOO, DVL1, SLC33A2,
ZNF444, SHARPIN, NR2F6, PIGQ, ISOC2, TMEM129, MRPL4, IDUA, STX10, ARMC6, TGFBR3L, SLC38A10, MTG2, FAM20C, CACTIN, FBXW5, TMPRSS9, BTBD2, MPST, ZNF512B, PGAP6, CHCHD10, SLC67A1-AS, DAPK3, APOC1,
KIAA2013, FNDC4, MCRIP2, B3GALT6, APOE, GPX1, NSMF, ADAT3, GCKR, COL18A1, SPR, SOX12, ABHD12, NAGS, ABHD8, AURKAIP1, HSF1, RNF208, PEX6, MRPL12, CYC1, GALR3, PSMD3, SPDYC, CDIPT,
EMC10, RIDA, GLI4, RP5-966M1.6, CEBPB, ASL, CRCP, PHETA1, ATAD3B, LONP1, PXMP2, NPLOC4, TRIM8, GRAMD4, MED25, STARD10, TMEM250, MST1, CORO1B, ESRRA, MOGS, APOC2, WDR5, NOC2L, SDS,
SHROOM1, KIFC2, SDSL, MUC13, RAB11FIP3, AMDHD1, ASPHD1, WIZ, GOLT1A, CAMSAP3, ITIH4, PCK1, ATAD3A, PAK4, YIF1A, NELFB, AGPAT2, MMP15, MRPS34, POR, OGFR, SLC25A1, TELO2, REEP6, PLIN5,
HES4, STX1B, TRIR, SLC25A15, HGD, MRPL24, RHOD, TIMM44, RPS6KA4, AVEN, FASTK, MAP3K11, ATP5F1D, MST1L, GPT, PPP1R37, AVPI1, NHERF2, AC007325.2, ASPG, PRR22, EIF3B, DOK4, MAMDC4, KRT7,
APOC4-APOC2, TMEM163, FGFR4, OAF, SH3GL1, MROH6, APCS, RILP, SCRIB, C8G, ZNF511-PRAP1, AC005077.14, INF2, SMG5, ARFGAP1, METRN, PUS1, SALL1, NACC1, CHRD, CTB-96E2.2, EVA1A, SLC2A9, DLST, HYAL1,
CYP2C18, KIFC3, ALDH16A1, AGT, CTH, DAP, IER5L, ABCC2, APOB, SPATA25, SLC67A1, UBXN6, OR10J6P, TMEM161A, DECR2, ACY1, FPGS, GOT1, BAAT, NECAB3, LCAT, VWA1, ASS1, ARHGAP39, GNPTG,
NRTN, CBX8, MGLL, SS18L1, CPN2, GREM2, RER1, DNPH1, OXER1, LYPD1, ITIH3, LBP, GJB1, GRINA, ASGR1, MYDGF, LRRC47, TMEM259, KYAT1, ANGPTL4, SSU72, VTN, MAT1A, GS1-21A4.2, CC2D1A,
HNF1A, BTBD6, SDCBP2, TAT, RETREG2, MGST1, NGEF, RNPEP, TMEM176A, AC007325.4, SERINC2, CPLX1, LRRC20, UCN, SLC12A7, ERICH5, FN3K, PAH, PPDPF, LDHD, EPN1, AMDHD2, PPP4C, ZNF524, SRXN1

Transcription factor: ZNF787 (zinc finger protein 787)
